Gene list: BIOCARTA_SARS_PATHWAY
Species: Homo sapiens
Database: MSigDB 2026.2.Hs, BioCarta pathways
Description: SARS Coronavirus Protease. Severe Acute Respiratory Syndrome (SARS) has affected thousands of individuals, causing fever, and pneumonia with a mortality rate estimated at 10-18%. A novel coronavirus has been identified as the cause agent and its genome has been sequenced. Human coronaviruses cause mild respiratory illness and accounts for about a third of all cases of the common cold. The enveloped SARS virus contains a large + strand RNA genome, approximately 30,000 nucleotides. Examination of the SARS coronavirus sequences reveals that rep gene covers over 20,000 nucleotides and encodes two overlapping polyproteins cleaved by viral proteases into smaller protein products. Translation of the longer polyprotein encoded by the rep gene requires a ribosomal frameshift. Other viral genes are predicted to encode the transmembrane spike protein S involved in viral fusion with host cells, the envelope protein E, the membrane protein M and the nucleocapsid protein N that binds to the RNA genome as well as several additional open reading frames with unknown functions. Viral entry into the cell is followed by translation of the viral rep gene, which codes for a viral protease within the polyprotein, Mpro or 3CLpro. The SARS 3CLpro has also been verified in vitro to cleave after the Gln residue at Leu-Gln-(Ser, Ala, Gly),. Polypeptides released from the polyproteins by the main viral protease Mpro or 3CLpro include the viral polymerase and a protease. Both products are essential for viral replication and transcription. Structural crystals of a porcine coronavirus protease with a transition state inhibitor suggest that inhibitors of the distantly related rhinovirus protease like the drug AG7088 may be modified to produce drugs that block the SARS protease and viral replication. Blocking entry of the SARS virus into cells, involving recognition of cellular receptors by the S spike protein, may provide another strategy for the development of drugs to treat SARS.

Members (7):
- ANPEP (alanyl aminopeptidase, membrane)
- CKM (creatine kinase, M-type)
- EIF4E (eukaryotic translation initiation factor 4E)
- FBL (fibrillarin rRNA 2'-O-methyltransferase)
- GPT (glutamic--pyruvic transaminase)
- MAPK14 (mitogen-activated protein kinase 14)
- NUCLEOLIN (nucleolin multifunctional protein)
